transcription factor TFIIE complex
Dictyostelium discoideum, Gene Ontology annotations

A transcription factor which in humans consists of a complex of two alpha and two beta chains. Recruits TFIIH to the initiation complex and helps activate both RNA polymerase II and TFIIH.

Identifier: GO:0005673
Parent terms: is a RNA polymerase II transcription regulator complex; part of RNA polymerase II, holoenzyme
Aspect: cellular component
Evidence codes: IBA biological aspect of ancestor; IEA electronic annotation

Genes annotated directly (3):
- gtf2e2 (transcription initiation factor IIE subunit beta): part of, IEA; IBA
- gtf2e1-1 (transcription factor IIE): part of, IBA
- gtf2e1-2 (transcription factor IIE): part of, IBA
